Pseudomonas Phosphomannomutase/phosphoglucomutase (Pseudo algC)
Therapeutic Target Database, literature-reported target

Gene: Pseudo algC
Synonyms: algC; PMM/PGM; PMM / PGM
Class: Intramolecular transferases
Function: Highly reversible phosphoryltransferase. The phosphomannomutase activity produces a precursor for alginate polymerization, the alginate layer causes a mucoid phenotype and provides a protective barrier against host immune defenses and antibiotics. Also involved in core lipopolysaccaride (LPS) biosynthesis due to its phosphoglucomutase activity. Essential for rhamnolipid production, an exoproduct correlated with pathogenicity (PubMed:10481091). Required for biofilm production. The reaction proceeds via 2 processive phosphoryl transferase reactions; first from enzyme-phospho-Ser-108 to the substrate (generatinga bisphosphorylated substrate intermediate and a dephosphorylated enzyme), a 180 degree rotation of the intermediate (probably aided by movement of domain 4), and subsequent transfer of phosphate back to the enzyme (PubMed:11716469, PubMed:16880541, PubMed:16595672, PubMed:22242625).

Drugs by highest clinical status
Investigative: D-Mannose 1-Phosphate (inhibitor); Alpha-D-Mannose-6-Phosphate (inhibitor); Alpha-D-Glucose-1-Phosphate (inhibitor); Alpha-D-Glucose-6-Phosphate (inhibitor); L-serine-O-phosphate (inhibitor)
